Organism: Sus scrofa
Source: Gene Ontology annotations
Aspect: biological process
Evidence codes: IBA biological aspect of ancestor; IEA electronic annotation

Genes annotated directly (1):
- PAICS (phosphoribosylaminoimidazole carboxylase and phosphoribosylaminoimidazolesuccinocarboxamide synthase): involved in, IEA; IBA

Genes annotated directly: involved in, IEA (4):
- ADSL (adenylosuccinate lyase)
- ATIC (5-aminoimidazole-4-carboxamide ribonucleotide formyltransferase/IMP cyclohydrolase)
- GART (phosphoribosylglycinamide formyltransferase, phosphoribosylglycinamide synthetase, phosphoribosylaminoimidazole synthetase)
- PPAT (phosphoribosyl pyrophosphate amidotransferase)

GO term: 'de novo' IMP biosynthetic process
The chemical reactions and pathways resulting in the formation of IMP, inosine monophosphate, by the stepwise assembly of a purine ring on ribose 5-phosphate.
Identifier: GO:0006189
Synonyms: 'de novo' IMP anabolism; 'de novo' IMP biosynthesis; 'de novo' IMP formation; 'de novo' IMP synthesis
Parent terms: is a IMP biosynthetic process
